Organism: Caenorhabditis elegans
Source: WormEnrichr library GO Biological Process 2018
Set type: genes annotated to a Gene Ontology biological process

Genes (11):
- aman-2 (Alpha-mannosidase)
- aman-1 (Alpha-mannosidase)
- gale-1 (UDP-glucose 4-epimerase)
- mcp-1 (GDP-D-glucose phosphorylase 1)
- W03G11.3 (Putative alpha-L-fucosidase)
- pgm-1 (phosphoglucomutase (alpha-D-glucose-1,6-bisphosphate-dependent))
- F52B11.2 (putative phosphomannomutase)
- dhs-21 (L-xylulose reductase)
- aman-3 (Alpha-mannosidase)
- C01B4.6 (Aldose 1-epimerase)
- fbp-1 (Fructose-1,6-bisphosphatase isozyme 2)

Set: hexose metabolic process (GO:0019318)
